# lumpy

Organism: Caenorhabditis elegans
Source: WormBase phenotype annotations

Animals have protrusions or bumps on their exterior which are not characteristic of control animals.

Genes whose perturbation gives this phenotype (23):
- cam-1 (Tyrosine-protein kinase receptor cam-1): (allele) WBPaper00002978
- cam-2: (allele) WBPaper00002978
- cyn-4 (Peptidyl-prolyl cis-trans isomerase 4): (RNAi) WBPaper00003252
- egl-18 (Putative transcription factor egl-18): (allele) WBPaper00005609; (RNAi) WBPaper00004833
- epi-1 (Laminin-like protein epi-1): (allele) WBPaper00002978
- F55A8.7: (allele) WBPaper00005609
- fam-1: (allele) WBPaper00002978
- fam-2: (allele) WBPaper00002978
- hlh-1 (Myoblast determination protein 1 homolog): (RNAi) WBPaper00004597; (RNAi) WBPaper00003005
- ina-1 (Integrin alpha ina-1): (allele) WBPaper00002978
- klp-20 (Kinesin-like protein klp-20): (allele) WB:WBVar00143413
- mig-2 (Ras-related C3 botulinum toxin substrate 1;Signal recognition particle protein): (allele) WBPaper00002978
- mnp-1 (Matrix non-peptidase homolog 1): (allele) WBPaper00002978
- nmy-1 (Myosin-11): (RNAi) WBPaper00006149
- rac-2 (Ras-related protein rac-2): (RNAi) WBPaper00005004
- spon-1 (Spondin-1): (allele) WBPaper00032007
- sqv-1 (UDP-glucuronate decarboxylase): (allele) WBPaper00003405
- sqv-2 (Beta-1,3-galactosyltransferase sqv-2): (allele) WBPaper00003405
- sqv-8 (Galactosylgalactosylxylosylprotein 3-beta-glucuronosyltransferase sqv-8): (allele) WBPaper00003405
- syc-1: (allele) WBPaper00002978
- syc-3: (allele) WBPaper00002978
- unc-34 (VASP tetramerization domain-containing protein;VASP_tetra domain-containing protein;WH1 domain-containing protein): (allele) WBPaper00002978
- vab-8 (Kinesin-like protein vab-8): (allele) WBPaper00002978

Identifier: WBPhenotype:0000406
Parent terms: is a organism morphology variant
